# phosphatase inhibitor activity

Organism: Drosophila melanogaster
Source: Gene Ontology annotations
Aspect: molecular function
Evidence codes: IBA biological aspect of ancestor; IDA direct assay

Binds to and stops, prevents or reduces the activity of a phosphatase.

Genes annotated directly (1):
- uri (unconventional prefoldin RPB5 interactor): enables, IDA PMID:18412953; IBA

Further genes annotated to more specific terms (12):
CG13994, I-t, CG4497, NiPp1, CG17124, CG6380, I-2, I-3, Tap42, CG12620, endos, CycG

Identifier: GO:0019212
Parent terms: is a enzyme inhibitor activity; is a phosphatase regulator activity
Child terms with annotated genes: protein phosphatase inhibitor activity (12)
